# Small Cell Lymphoma

Organism: Homo sapiens
Source: Harmonizome dataset DisGeNET Gene-Disease Associations
Set type: disease
Association: gene-disease associations curated from genetic association studies
Measurement: genetic association by data aggregation from genome-wide association and other genetic association studies

Genes (7):
LOC102724971, LOC102723407, TP53, BCL2, CCND1, CD79A, CD40LG

Link: https://www.disgenet.org/browser/0/1/0/C0024303
